# Muscle Hypertonia

Organism: Homo sapiens
Source: Enrichr library DisGeNET
Set type: genes associated with a disease
Resource: https://www.disgenet.org

Genes (116):
ALG3 PCBD1 CACNA1A MYO5A KCNJ6 EYA1 PRF1 FKTN SLC6A9 OGDH PSEN2 FAN1 KMT2A PIK3CA BRAF SORL1 KCNQ2 VAC14 SCN4A HDAC8 KCNQ3 EIF2S3 RAD21 ARHGEF9 KYNU
ADGRG1 SLC6A5 POMT2 HSPG2 GBA1 TUBGCP6 PSPH EPCAM PAH MIPEP GMPPB QDPR SCN2A FKRP TOR1A ABCA7 SETD5 TSEN54 B3GALNT2 ACD ERCC6 PAX1 PLK4 PSAP HTRA2
PSAT1 DKC1 TERT POLG PSEN1 MLH1 MSH6 PLPBP POMT1 GLRB ITM2B ACOX1 ERCC1 GPHN RTEL1 BRAT1 ERCC5 FTO SCN8A SUOX NAA10 SLC6A3 SLC6A8 POMGNT1 DHCR7
GALC OXT SLC6A19 SOX10 ATP7A TGFBR2 PRRT2 KRAS PNPO APP HNRNPH2 GLRA1 EZH2 GAMT TREM2 PARN TUBGCP4 CP EIF2AK3 DCX LARGE1 BCKDHA DPYD PMS2 H1-4
MLH3 SMC3 HLCS NIPBL DMPK MSH2 TOMM40 TINF2 BCKDHB ERCC2 CRLF1 PMS1 SMC1A DBT CYB5R3 CLCF1
